Organism: Homo sapiens
Source: MSigDB 2026.2.Hs, GO biological process

Members (18):
SLC15A2 CA2 GJA1 MFSD1 CTNS SLC13A3 SLC15A1 MGST1 ABCC4 ABCC5 NHERF1 SLC15A4 SLC25A40 SLC25A39 ABCC1 ABCB9 SLC15A3 SLC26A6

Gene set: GOBP_OLIGOPEPTIDE_TRANSPORT
oligopeptide transport
Exact source: GO:0006857
